lipase activity
Homo sapiens, miEAA, miRPathDB GO Molecular function mature

microRNAs (3):
hsa-miR-22-3p, hsa-miR-371a-3p, hsa-miR-200c-3p
